# TG(22:2(13Z,16Z)/18:0/20:4(8Z,11Z,14Z,17Z))

Organism: Homo sapiens
Source: Harmonizome dataset HMDB Metabolites of Enzymes
Set type: metabolite
Association: protein-metabolite associations by manual literature curation
Measurement: association by literature curation

Genes (34):
- APOA1 (apolipoprotein A1)
- APOA4 (apolipoprotein A4)
- APOA5 (apolipoprotein A5)
- APOB (apolipoprotein B)
- APOC3 (apolipoprotein C3)
- APOE (apolipoprotein E)
- CD36 (CD36 molecule (CD36 blood group))
- CEL (carboxyl ester lipase)
- CES1 (carboxylesterase 1)
- CETP (cholesteryl ester transfer protein)
- CPT1A (carnitine palmitoyltransferase 1A)
- CPT1B (carnitine palmitoyltransferase 1B)
- CPT2 (carnitine palmitoyltransferase 2)
- DGAT1 (diacylglycerol O-acyltransferase 1)
- DGAT2 (diacylglycerol O-acyltransferase 2)
- LIPA (lipase A, lysosomal acid type)
- LIPC (lipase C, hepatic type)
- LIPE (lipase E, hormone sensitive type)
- LIPF (lipase F, gastric type)
- LIPG (lipase G, endothelial type)
- LPL (lipoprotein lipase)
- MGLL (monoglyceride lipase)
- MOGAT1 (monoacylglycerol O-acyltransferase 1)
- MOGAT2 (monoacylglycerol O-acyltransferase 2)
- MOGAT3 (monoacylglycerol O-acyltransferase 3)
- MTTP (microsomal triglyceride transfer protein)
- P4HB (prolyl 4-hydroxylase subunit beta)
- PLB1 (phospholipase B1)
- PNLIP (pancreatic lipase)
- PNLIPRP1 (pancreatic lipase related protein 1)
- PNLIPRP2 (pancreatic lipase related protein 2 (gene/pseudogene))
- PNPLA3 (patatin like domain 3, 1-acylglycerol-3-phosphate O-acyltransferase)
- PNPLA4 (patatin like domain 4, phospholipase and triacylglycerol lipase)
- SLC27A1 (solute carrier family 27 member 1)

Link: http://www.hmdb.ca/metabolites/HMDB54376
